Biliary Cirrhosis
Homo sapiens, Enrichr library GeDiPNet 2023

Set type: genes associated with a disease
Resource: http://gedipnet.bicnirrh.res.in/

Genes (70):
- ABCB4 (ATP binding cassette subfamily B member 4)
- ABCC2 (ATP binding cassette subfamily C member 2)
- ABCG2 (ATP binding cassette subfamily G member 2 (JR blood group))
- ALB (albumin)
- CCL5 (C-C motif chemokine ligand 5)
- CD3D (CD3 delta subunit of T-cell receptor complex)
- CD80 (CD80 molecule)
- CDH5 (cadherin 5)
- CFTR (CF transmembrane conductance regulator)
- CLCA4 (chloride channel accessory 4)
- CLEC16A (C-type lectin domain containing 16A)
- CXCL10 (C-X-C motif chemokine ligand 10)
- CXCL9 (C-X-C motif chemokine ligand 9)
- CXCR5 (C-X-C motif chemokine receptor 5)
- CYGB (cytoglobin)
- DCDC2 (doublecortin domain containing 2)
- DCTN4 (dynactin subunit 4)
- DENND1B (DENN domain containing 1B)
- EIF4E (eukaryotic translation initiation factor 4E)
- ELMO1 (engulfment and cell motility 1)
- ENTPD2 (ectonucleoside triphosphate diphosphohydrolase 2)
- FBXL20 (F-box and leucine rich repeat protein 20)
- FCGR2A (Fc gamma receptor IIa)
- HIF1A (hypoxia inducible factor 1 subunit alpha)
- ICAM3 (intercellular adhesion molecule 3)
- IGFBP1 (insulin like growth factor binding protein 1)
- IKZF3 (IKAROS family zinc finger 3)
- IL12A (interleukin 12A)
- IL12A-AS1 (IL12A antisense RNA 1)
- IL12B (interleukin 12B)
- IL12RB1 (interleukin 12 receptor subunit beta 1)
- IL12RB2 (interleukin 12 receptor subunit beta 2)
- IL7R (interleukin 7 receptor)
- IRF5 (interferon regulatory factor 5)
- KEAP1 (kelch like ECH associated protein 1)
- KRT7 (keratin 7)
- LBR (lamin B receptor)
- LINC01100 (long independently transcribed non-coding RNA 1100)
- LOX (lysyl oxidase)
- LOXL2 (lysyl oxidase like 2)
- MAPK14 (mitogen-activated protein kinase 14)
- MMEL1 (membrane metalloendopeptidase like 1)
- NAB1 (NGFI-A binding protein 1)
- NFE2L2 (NFE2 like bZIP transcription factor 2)
- NFKB1 (nuclear factor kappa B subunit 1)
- NOS2 (nitric oxide synthase 2)
- NOS3 (nitric oxide synthase 3)
- NPHP3 (nephrocystin 3)
- NSA2 (NSA2 ribosome biogenesis factor)
- PLCL2 (phospholipase C like 2)
- POU2AF1 (POU class 2 homeobox associating factor 1)
- RAD51B (RAD51 paralog B)
- RELA (RELA proto-oncogene, NF-kB subunit)
- RPS6KA4 (ribosomal protein S6 kinase A4)
- SLC4A2 (solute carrier family 4 member 2)
- SLC51A (solute carrier family 51 member A)
- SLC51B (SLC51 subunit beta)
- SPIB (Spi-B transcription factor)
- STAT4 (signal transducer and activator of transcription 4)
- STX1A (syntaxin 1A)
- TGFB1 (transforming growth factor beta 1)
- TIMMDC1 (translocase of inner mitochondrial membrane domain containing 1)
- TNFRSF1A (TNF receptor superfamily member 1A)
- TNFSF15 (TNF superfamily member 15)
- TNPO3 (transportin 3)
- TSBP1 (testis expressed basic protein 1)
- TSBP1-AS1 (TSBP1 and BTNL2 antisense RNA 1)
- TYK2 (tyrosine kinase 2)
- UBD (ubiquitin like modifier D)
- WDR35 (WD repeat domain 35)
